Organism: Mus musculus
Source: SMPDB, Enrichment Map gene sets
Note: members projected from human orthologs

Genes (10):
- Acaa2 (acetyl-CoA acyltransferase 2)
- Acadl (acyl-Coenzyme A dehydrogenase, long-chain)
- Acsl1 (acyl-CoA synthetase long-chain family member 1)
- Cpt1a (carnitine palmitoyltransferase 1a, liver)
- Cpt2 (carnitine palmitoyltransferase 2)
- Echs1 (enoyl Coenzyme A hydratase, short chain, 1, mitochondrial)
- Hadh (hydroxyacyl-Coenzyme A dehydrogenase)
- Hadha (hydroxyacyl-CoA dehydrogenase trifunctional multienzyme complex subunit alpha)
- Hadhb (hydroxyacyl-CoA dehydrogenase trifunctional multienzyme complex subunit beta)
- Slc25a20 (solute carrier family 25 (mitochondrial carnitine/acylcarnitine translocase), member 20)

Pathway: Mitochondrial Beta-Oxidation of Long Chain Saturated Fatty Acids
Identifier: SMP0000482
